Organism: Macaca mulatta
Source: Gene Ontology annotations
Aspect: molecular function
Evidence codes: IEA electronic annotation

Genes annotated directly (3):
- EP300 (E1A binding protein p300): enables, IEA
- KAT5 (lysine acetyltransferase 5): enables, IEA
- CREBBP (CREB binding protein): enables, IEA

GO term: peptide lactyltransferase (CoA-dependent) activity
Catalysis of the reaction: (L-lysyl-[protein] + lactoyl-CoA = CoA + H+ + N(6)-lactoyl-L-lysyl-[protein].
Identifier: GO:0120300
Parent terms: is a acyltransferase activity, transferring groups other than amino-acyl groups
Child terms with annotated genes: histone lactyltransferase (CoA-dependent) activity (1)
